Organism: Homo sapiens
Source: Enrichr library huMAP
Set type: proteins that physically interact with the named protein or belong to its complex
Resource: http://proteincomplexes.org/

Genes (20):
RPS9, RPL22, RPL35, SLC25A6, RPL36, RPS5, ATP5F1A, RPS23, H1-2, SLC25A5, ATP5F1C, SLC25A4, RPS3, RPL10A, RPL7A, RPL13, RPL22L1, RPL36AL, HSP90AB1, RPL27A

Gene set: SLC25A3
